muscle alpha-actinin binding (GO:0051371)
Danio rerio, FishEnrichr library GO Molecular Function 2018

Set type: genes annotated to a Gene Ontology molecular function

Genes (19):
- mybpc2b (myosin binding protein Cb)
- mybpc1 (myosin binding protein C1)
- myom1a (myomesin 1a (skelemin))
- mybpc3 (myosin binding protein C3)
- mybpha (myosin binding protein Ha)
- mybpc2a (myosin binding protein Ca)
- myom1b (myomesin 1b)
- hmcn2 (hemicentin 2)
- mylkb (myosin light chain kinase b)
- alpk3a (alpha kinase 3a)
- myom2b (myomesin 2b)
- igfn1
- mybphb (myosin binding protein Hb)
- myom2a (myomesin 2a)
- ttn.2 (titin, tandem duplicate 2)
- mylka (myosin, light chain kinase a)
- obsl1b (obscurin like cytoskeletal adaptor 1b)
- myom3 (myomesin 3)
- obsl1a (obscurin like cytoskeletal adaptor 1a)
